Organism: Macaca mulatta
Source: Gene Ontology annotations
Aspect: biological process
Evidence codes: IBA biological aspect of ancestor; IEA electronic annotation

Genes annotated directly (1):
- XDH: involved in, IBA; IEA

GO term: xanthine catabolic process
The chemical reactions and pathways resulting in the breakdown of xanthine, 2,6-dihydroxypurine, a purine formed in the metabolic breakdown of guanine but not present in nucleic acids.
Identifier: GO:0009115
Synonyms: xanthine breakdown; xanthine catabolism; xanthine degradation
Parent terms: is a purine nucleobase catabolic process; is a xanthine metabolic process
